Kinase: PRKCE.PKCE (protein kinase C epsilon)
Species: Homo sapiens
Database: PTMsigDB
Category: kinase substrate sites from in vitro kinase-to-phosphosite screens

Substrates and sites (3):
- YBX3 (Y-box binding protein 3): T286
- EIF5B (eukaryotic translation initiation factor 5B): S222
- PRKCE (protein kinase C epsilon): S388; S368; S329; S337; T710; T309
